Organism: Saccharomyces cerevisiae S288C
Source: Gene Ontology annotations
Aspect: cellular component
Evidence codes: IBA biological aspect of ancestor; IEA electronic annotation; IPI physical interaction; NAS non-traceable author statement

Genes annotated directly (4):
- MLC1 (Mlc1p): part of, IPI with MYO1 PMID:15210731; NAS PMID:15210731; IBA; IEA
- MLC2 (Mlc2p): part of, IPI with MYO1 PMID:15210731; NAS PMID:15210731; IBA
- MYO1: part of, IPI with MLC1 PMID:15210731; IPI with MLC2 PMID:15210731; NAS PMID:15210731; IBA; 1 more
- ZIP1 (Zip1p): part of, IBA

GO term: myosin II complex
A myosin complex containing two class II myosin heavy chains, two myosin essential light chains and two myosin regulatory light chains. Also known as classical myosin or conventional myosin, the myosin II class includes the major muscle myosin of vertebrate and invertebrate muscle, and is characterized by alpha-helical coiled coil tails that self assemble to form a variety of filament structures.
Identifier: GO:0016460
Parent terms: is a myosin complex
